mmu-miR-1963
Mus musculus, Enrichr library TargetScan microRNA 2017

Set type: predicted targets of a microRNA
Resource: http://www.targetscan.org/

Genes (525):
Aarsd1, Abat, Acap3, Acbd3, Acsl1, Adam19, Adar, Adgra1, Adgrb1, Adprh, Adrb3, Afdn, Ago2, Agtr2, Aif1, Akap13, Akap6, Akna, Aldh18a1, Alg13, Amd1, Ampd2, Angel1, Ank3, Ankrd27,
Ankrd34c, Ankrd52, Anxa11, Ap1ar, Ap2s1, Aph1a, Aplp2, Aqp2, Arfgef2, Arhgap1, Arhgap44, Arhgef17, Arhgef3, Arl3, Arl8a, Arpp21, Arrdc4, Arsj, Atg14, Atn1, Atp1b2, Atp2a1, Atxn1, Barx2, Bbc3,
Bbs4, Bbs7, Bcan, Bcl11a, Begain, Bend4, Bhlhe40, Blcap, Bmp10, Borcs5, Bpifa2, Brd4, Brwd1, Btbd6, Btg2, C11ORF95, C12ORF49, C16ORF70, C16ORF90, C1ORF198, C8ORF82, C9, C9ORF57, Cacnb2, Calm1,
Camk2b, Card10, Card11, Cbln1, Cbs, Ccdc24, Ccdc50, Ccdc71l, Ccser2, Cd274, Cd47, Cd74, Cdcp1, Celf2, Celsr2, Cep128, Cep170b, Cerk, Cers5, Chchd5, Chd6, Chi3l1, Chrng, Chst11, Clcn7,
Clip2, Clpb, Cmtm4, Cngb1, Cnih1, Cnksr3, Cnot12, Col11a1, Col24a1, Col4a4, Commd4, Comt, Coro2a, Cox4i2, Creb3l2, Creb5, Crtc3, Cry2, Crybb1, Csf1r, Ctdspl, Ctla4, Ctnnbip1, Ctnnd1, Ctsf,
Cux1, CXORF40A, Cyb5b, CYP2B6, Dand5, Dcaf8, Dck, Dclre1a, Dennd1a, Diaph1, Dip2b, Dkk3, Dnajc13, Dnajc15, Dnajc27, Dok6, Dpysl3, Dtx1, Dusp2, Dyrk2, Edaradd, Egln2, Egr3, Lbp, Eid2b,
Elf3, Elmod3, Eloa, Elovl6, Eml4, Enoph1, Epb41l1, Epha7, Epha8, Ephb4, Eri1, Espnl, Ethe1, Exoc7, Extl3, Fam110b, Fam120c, Fam216b, Fam53b, Fat2, Fbxl20, Fech, Fkbp1a, Fkbp4, Fkbp5,
Fmnl3, Foxk2, Fsd1l, Fstl3, Fstl5, Fto, Gabbr1, Gad1, Gadl1, Galnt2, Gatc, Gdnf, Gmnc, Gnaz, Gng2, Gpam, Gpc4, Gpd1l, Gpd2, Gpr153, Gpr173, Gpx2, Grhl3, Grip1, Gsc,
Hand1, Haus2, Hoxa1, Hoxa7, Hunk, Icam1, Ifi30, Igdcc4, Igf1r, Igf2, Igfbp1, Ikzf4, Il17rd, Impact, Inava, Ino80d, Irf4, Itch, Itm2c, Itpr3, Ivd, Jazf1, Jph1, Jpt1, Kank4,
Kazn, Kcnc4, Kcnj10, Kcnq1, Kctd2, Kctd5, KIAA1211, Klc1, Klf6, Klhdc1, Klrg1, Kmt2c, Kmt5a, Krtap7-1, Ky, Lair1, Lifr, Limd2, Lpin2, Lpp, Lrp2, Lrrc17, Lrrc51, Lrtm2, Lyz1,
Lzic, Lzts1, Mafb, Mamstr, Map1a, Map1b, Map3k13, Map3k9, Mapk8ip2, Marchf1, Marchf5, Marcksl1, Mcmbp, Meaf6, Mecp2, Meis1, Metap2, Mettl8, Mgat3, Mical3, Mier2, Mllt3, Mlx, Mob3b, Mpp2,
Mri1, Mrs2, Mrtfa, Mtmr12, Mvb12b, Nacc2, Nadk, Nalf2, Nars1, Nat10, Nav2, Nbeal2, Ncaph, Ncoa2, Ndel1, Ndfip1, Nedd4, Nedd9, Neurod2, Nfam1, Nfasc, Nfix, Nfkb1, Nicn1, Nipa1,
Nol9, Nptx2, Nr2c2, Nrep, Nrg1, Nrgn, Nubpl, Nudt3, Ocln, Ocrl, Odf1, Ogfod1, Osbpl7, Otulin, Pafah2, Panx1, Papln, Pard3b, Parp11, Pcgf3, Pcsk5, Pde4a, Pdgfrb, Pdik1l, Pdrg1,
Per1, Pgap3, Pgp, Phactr2, Phf20l1, Phospho1, Phox2a, Phtf2, Pip5k1a, Pithd1, Pitx3, Pkd1l2, Pla2g2f, Plekha7, Plekhb2, Plxna1, Plxna2, Plxna4, Pomt2, Ppargc1b, Ppm1l, Ppp1r12b, Ppp1r37, Ppp1r9b, Ppp2r3a,
Ppp2r5c, Prdm12, Prelp, Mbp, Prkaa2, Prkd3, Pgf, Ptgr1, Ptprs, Purb, Pxk, Pxn, Rab35, Rabl3, Rad23b, Rap1gap2, Rapgef2, Rassf5, Raver2, Rbfox3, Rfc3, Rftn2, Rgs3, Rhou, Rictor,
Rims3, Rmdn1, Rnasek, Rprd1a, RPS10-NUDT3, Rtf1, Rufy1, Rxra, Cabp1, Safb2, Sars2, Scamp1, Scnm1, Scrn1, Sec14l2, Sec61a2, Senp1, SERHL2, Serpine1, Sgms2, Sh3bgrl2, Sh3d19, Sh3pxd2b, Shank2, Shisa4,
Shq1, Sipa1l1, Slc12a7, Slc17a7, Slc22a5, Slc29a4, Slc2a10, Slc34a2, Slc35b4, Slc35f1, Slc38a7, Slc46a3, Slc66a2, Slc6a1, Slc7a2, Smap2, Smarca4, Smarcd1, Smdt1, Smoc2, Smox, Smurf1, Snrk, Snx18, Sort1,
Sox11, Sox5, Sp100, Sp7, Spred2, Sptlc2, Srrm4, Ssx2ip, St8sia2, Stac, Stat5b, Strada, Strbp, Stum, Surf4, Swap70, Synpo2, Syt2, Syt7, Tango6, Tbc1d22b, Tbx5, Tdrd1, Tdrd9, Tead1,
Tet3, Tex261, Tfap2a, Tgfa, Thap3, Thrsp, Thsd4, Timp3, Tlx2, Tm2d3, Tm9sf3, Tmem123, Tmem132a, Tmem236, Tmem248, Tmppe, Tmprss11d, Tnfsf4, Tnni1, Tnrc6b, Tnrc6c, Tpcn1, Trarg1, Trdmt1, Treml2,
Triap1, Trim25, Trim28, Trim35, Triobp, TRL-AAG2-3, Trp53i11, Trpa1, Trpm3, Tspan11, Tube1, Tulp3, Txlna, Ube2d2a, Ube2o, Ubn1, Uck1, Ucp3, Ufsp2, Uqcr10, Uqcrb, Usb1, Vash2, Vgf, Vps18,
Vti1a, Wbp2, Wdr4, Wdr77, Wfikkn2, Zbtb39, Zbtb7a, Zdhhc8, Zfp106, Zfp185, Zfp3, Zfp407, Zfp512, Zfp541, Zfp579, Zfp618, Zfp703, Zfp740, Zfp771, Zfp787, Zic1, Zkscan5, ZNF169, ZNF236, ZNF572
